Organism: Mus musculus
Source: Alliance of Genome Resources curated wild-type expression
Aspect: anatomical structure

Genes expressed here (8):
- Prtg (protogenin): (TS13, RNA in situ) PMID:16881056
- Lbx1 (ladybird homeobox 1): (TS13, RNA in situ) PMID:10653966
- Cdx1 (caudal type homeobox 1): (TS13, immunohistochemistry) PMID:7900985
- Mef2a (myocyte enhancer factor 2A): (TS14, immunohistochemistry) PMID:8817457
- Lmo2 (LIM domain only 2): (TS12, RNA in situ) PMID:10631184
- Hoxa3 (homeobox A3): (TS13, RNA in situ) PMID:2904354
- Jade1 (jade family PHD finger 1): (TS14, knock-in reporter) PMID:14612400
- Lfng (LFNG O-fucosylpeptide 3-beta-N-acetylglucosaminyltransferase): (TS13, RNA in situ) PMID:9187150

Structure: somite 02
Identifier: EMAPA:16174
Parent terms: is a head somite; part of head paraxial mesenchyme
